DGIdb Drug Targets 2026
Organism: Homo sapiens
Source: Harmonizome
Sets of proteins targeted by drugs by data aggregation

SLC34A2 (COMPOUND 15 [PMID: 35034442])
PARP1 (CEP-9722)
CHRM3, CHRM5, CHRM4, CHRM2, CHRM1, CYP2D6 (UMECLIDINIUM BROMIDE)
S1PR5 (COMPOUND 15 [PMID: 33738061])
KRAS (RAS PEPTIDE CANCER VACCINE)
GRM1 ([18F]MK-1312)
ESR1, KDM4E (ARSANILIC ACID; An organoarsonic acid that has formula C6H8AsNO3. (Chemical Entities of Biological Interest Ontology, CHEBI_49477))
ERBB3 (HER2 INHIBITOR CP-724,714)
MARK4, MARK3 (COMPOUND 14 [PMID: 34333981])
HRH1 (LEVOCETIRIZINE DIHYDROCHLORIDE)
CHRM3, CHRM1 (MEPENZOLATE BROMIDE)
HTR1D, HTR1B, HTR1A (SB 714786)
GABRA5 (COMPOUND 20 [PMID: 35584373])
PLIN3, IDS (IDURSULFASE)
EPCAM (MINERAL OIL)
GALR3, GALR1, GALR2 (GALANIN(3-29) (PIG))
NR0B2 (COMPOUND 10 [PMID: 18759424])
NOS1, HTR1D, HTR1B (NXN-188)
KLK6 (COMPOUND 5 {PMID: 24900446])
CACNA1I, CACNA1G, CACNA1H (PHENSUXIMIDE)
MLNR (MITEMCINAL)
TESK1, TESK2, LIMK2, LIMK1 (COMPOUND 31 [PMID: 22902653])
P2RX3 (GEFAPIXANT)
YES1 (GSK-1030061A)
FAP, IL2RG, IL2RB (SIMLUKAFUSP ALFA)
IVL, HSPA4, MYC (PERILLYL ALCOHOL)
TRPM2 (H2O2)
NR3C1 (TRIAMCINOLONE HEXACETONIDE)
NPR2 (COMPOUND C10 [PMID: 24297249])
NLRP3 (GDC-2394)
